Organism: Homo sapiens
Source: miEAA, miRTarBase mature

microRNAs (12):
hsa-miR-409-3p, hsa-miR-5571-5p, hsa-miR-9-5p, hsa-miR-7855-5p, hsa-miR-520f-5p, hsa-miR-6740-5p, hsa-miR-7-5p, hsa-miR-33a-3p, hsa-miR-4684-5p, hsa-miR-15a-5p, hsa-miR-4452, hsa-miR-16-5p

microRNA set: TRMT13
